Psammechinus miliaris: curated Gene Ontology annotations
Source: UniProt-GOA
Evidence codes: ISS sequence or structural similarity

protein-containing complex binding (molecular function, GO:0044877)
- P07795 (Late histone H2B.2.2): enables, ISS (has input NuA4 histone acetyltransferase complex)
- P07794 (Late histone H2B.2.1): enables, ISS (has input NuA4 histone acetyltransferase complex)
